Phenotype: increased mammary fat pad weight
Species: Mus musculus
Database: Mouse Genome Informatics, Mammalian Phenotype annotations of single-gene genotypes
Description: greater than average weight of the encapsulated adipose tissue associated with the mammary gland
Identifier: MP:0009296
Synonyms: increased mammary fat depot weight
Parent terms: is a abnormal mammary fat pad morphology

Genes whose perturbation gives this phenotype (2):
- Esr1 (estrogen receptor 1 (alpha)): Esr1<tm1Geog>/Esr1<tm1Geog> PMID:18339713
- Cyp19a1 (cytochrome P450, family 19, subfamily a, polypeptide 1): Cyp19a1<tm1Esi>/Cyp19a1<tm1Esi> PMID:9618522
